Acyrthosiphon pisum: curated Gene Ontology annotations
Source: UniProt-GOA
Evidence codes: ISS sequence or structural similarity

methylthioribulose 1-phosphate dehydratase activity (molecular function, GO:0046570)
- ACYPI006933 (Probable methylthioribulose-1-phosphate dehydratase): enables, ISS

zinc ion binding (molecular function, GO:0008270)
- ACYPI006933: enables, ISS
